Compound: DAGO
Species: Homo sapiens
Database: Probes & Drugs

Targets (6):
- OPRM1 (opioid receptor mu 1): biochemical pActivity 8.77
- NPBWR1 (neuropeptides B and W receptor 1): biochemical pActivity 5.3
- ARRB1 (arrestin beta 1): biochemical pActivity 7.22
- OPRK1 (opioid receptor kappa 1): biochemical pActivity 6.59
- OPRD1 (opioid receptor delta 1): biochemical pActivity 6.52
- OPRL1 (opioid related nociceptin receptor 1): biochemical pActivity 6.0
